# platelet-derived growth factor binding (GO:0048407)

Organism: Mus musculus
Source: miEAA, GO Annotations indirect mature

microRNAs (23):
mmu-let-7b-5p mmu-let-7e-5p mmu-let-7i-5p mmu-miR-124-3p mmu-miR-129-5p mmu-miR-149-5p mmu-miR-150-5p mmu-miR-15a-5p mmu-miR-181a-5p mmu-miR-1843b-5p mmu-miR-1897-5p mmu-miR-1b-3p mmu-miR-219a-5p mmu-miR-223-3p mmu-miR-24-3p mmu-miR-29a-3p mmu-miR-29b-1-5p mmu-miR-29b-3p mmu-miR-3057-5p mmu-miR-31-5p mmu-miR-340-5p mmu-miR-362-5p mmu-miR-9-5p
